# PMC7310061-12917 2020 2395 MOESM2 ESM.xlsx-dge down-GENENAME

Organism: Homo sapiens
Source: Enrichr library Rummagene signatures
Set type: gene sets mined from supplementary tables of open-access papers
Resource: https://rummagene.com/

Labelled down (273):
ABCB7, ACADSB, ACAT1, ACSBG1, ACSL1, ADK, AFF3, ALAD, ALG8, AMMECR1, ANKLE1, ANP32B, APEX2, ARHGEF38, ARHGEF39, ARID3B, ARMC3, ARMC8, ASB1, ASCC2, ASPM, ATAD5, ATG14, ATG4A, AZIN2,
BARD1, BCL11A, BIRC5, BLK, BPIFB4, BRD8, BSDC1, BTG4, BUB3, CA2, CBFA2T2, CCDC18, CCNA2, CCNDBP1, CCNE1, CCNE2, CDC25B, CDC6, CDKN2C, CEP55, CFAP251, CMAS, CNIH4, CNTN1, COPS3,
CPEB4, CPOX, CRADD, CRYBB1, CTSE, CUL4A, CUL5, DCAF12, DCK, DCLRE1A, DCLRE1C, DCUN1D1, DDI2, DECR2, DEK, DENND4A, DGKG, DNAH2, DNAJC6, DNASE2, DPF3, DUT, DYRK3, E2F2, EIF2AK1,
ELMO3, ENPP4, EPDR1, ERICH6, ERN1, ESCO2, EXOG, F11, FAM78A, FBXO3, FBXO5, FBXW4, FECH, FLACC1, FOCAD, FRG1, FRRS1, FUT8, G6PC3, GALNTL5, GCH1, GCLM, GLTP, GPBP1L1, HAGH,
HBS1L, HEBP1, HECTD1, HECTD3, HECTD4, HERC1, HERC4, HIPK1, HMBS, HP1BP3, HSH2D, IQSEC2, JCHAIN, KAT7, KCNMB3, KCNQ5, KDM8, KIAA0586, KIF20B, KNSTRN, KYAT3, LGALSL, LMOD2, LPIN2, LRBA,
MACO1, MAGT1, MAP3K19, MAP7, MBNL3, MCEE, MED12L, MINDY3, MIS18BP1, MMP21, MOB1B, MRPS31, MTR, MYO1A, MYRIP, NAP1L4, NATD1, NCAM2, NCAPG2, NDUFS3, NEK2, NEMP1, NFATC3, NIM1K, NOL4,
NT5C3A, NUCKS1, NUGGC, NUP37, NUP50, NVL, NWD2, OLFML3, ORC1, ORMDL3, OTUD5, OXCT1, PCK2, PCNX2, PCTP, PCYOX1, PDCD4, PFKFB2, PFKM, PHIP, PIGN, PIM2, PIP5K1B, PITHD1, PLA2R1,
PLEKHA6, PMM1, POU2AF1, POU2AF3, PPM1B, PRELID2, PRR3, PRXL2A, PSIP1, RAB10, RAE1, RALGPS2, RANBP10, RELL1, RGSL1, RHBDD1, RNF11, RNF123, RP9, RRM2, RSAD2, SAXO6, SDE2, SEC11C, SEL1L,
SFT2D2, SLC12A6, SLC15A2, SLC16A7, SLC22A16, SLC22A4, SLC23A1, SLC25A21, SLC25A37, SLC2A8, SLC35A2, SLC36A1, SLC38A11, SLFN14, SOX6, SPTB, STAG2, STMN1, STRADB, SVOPL, TAB3, TAC3, TBC1D8, TBCEL, TBX19,
TCP11L2, TECTA, TENT5C, TFDP2, TFR2, TFRC, TIMD4, TLCD1, TMEM131, TMEM131L, TMEM164, TMEM184C, TMEM245, TMPO, TNFRSF13B, TNFRSF17, TNRC6B, TRAK2, TRIM10, TSPAN2, TSPO2, TUBA8, TXLNB, TXNDC11, TXNDC5,
TXNL1, UBE2H, UBE2T, UROD, UROS, USF3, USP1, USP14, USP15, USP20, USP35, USP7, VDAC3, VPS13A, VRK1, WDR26, WDR59, WNK1, WRN, XPO7, XPR1, ZCWPW2, ZNF326

Study: PMC7310061
